Organism: Homo sapiens
Source: Enrichr library PhenGenI Association 2021
Set type: genes mapped to variants associated with a trait
Resource: https://www.ncbi.nlm.nih.gov/gap/phegeni

Genes (45):
MTND5P30, MTND4P25, FNBP1P2, CEP162, ACSL3, CNN2P6, CELSR1, SMARCE1P2, NR4A2, TOMM22P4, SCN1A, DENND2A, CSF1, LOC100506403, TMEM44, FSTL5, LINC00593, RGS6, NAF1, RPL17P25, RNA5SP356, RASAL1, CHST8, ABRACL, TLE3,
MOGAT1, RPL21P99, LRRTM1, PATJ, RNU7-14P, MEGF11, LINC00111, GGT5, MVB12B, DLG2, LOC102724058, RPL12P24, LINC00479, RPL31P17, SUMO1P1, TENM2, PBX3, TENT5A, SLC16A14P1, AHCYL1

Gene set: Interferon-gamma
